# hemosiderosis

Organism: Homo sapiens
Source: Rat Genome Database disease ontology annotations
Evidence codes: IAGP association of genotype and phenotype

An iron metabolism disease that has material basis in an accumulation of hemosiderin, an iron-storage complex, resulting in iron overload.

Genes annotated directly (1):
- CP (ceruloplasmin): susceptibility, IAGP PMID:7539672

Further genes annotated to more specific terms (2):
MT-TS1, BCS1L

Identifier: DOID:12119
Synonyms: haemosiderosis; hemosideroses
Parent terms: is a Iron Overload
Child terms with annotated genes: GRACILE syndrome (2)
